Cab39
Mus musculus, miEAA, miRTarBase mature

microRNAs (4):
- mmu-miR-144-3p
- mmu-miR-181a-5p
- mmu-miR-297a-5p
- mmu-miR-451a
